Organism: Caenorhabditis elegans
Source: WormEnrichr library GO Biological Process 2018
Set type: genes annotated to a Gene Ontology biological process

Genes (9):
let-4, exc-6, exc-7, exc-4, exc-1, sma-1, exc-9, exc-5, let-653

Set: epithelial cell differentiation (GO:0030855)
